Gene set: Extrinsic component of organelle membrane
Species: Homo sapiens
Database: Enrichr library Jensen COMPARTMENTS
Set type: proteins located in a subcellular compartment
Resource: http://compartments.jensenlab.org/

Genes (26):
ANXA1, ATG14, COQ5, COQ7, DUSP21, GOLGA3, HID1, MMP27, NDUFAF5, NUCB1, OPA1, PML, RAB7A, SARM1, SNX10, SNX16, SNX5, SOX10, TAMM41, TOR1A, ULK1, USP8, VMA22, WDFY3, ZC3H12A,
ZFYVE1
